Organism: Dictyostelium discoideum
Source: Gene Ontology annotations
Aspect: molecular function
Evidence codes: IBA biological aspect of ancestor; IDA direct assay; IEA electronic annotation; ISS sequence or structural similarity

Genes annotated directly (2):
- DDB_G0271544 (acetoacetyl-CoA thiolase): enables, IDA PMID:21209787; IEA; ISS; IBA
- DDB_G0274339 (3-ketoacyl-CoA thiolase): enables, IEA

GO term: acetyl-CoA C-acetyltransferase activity
Catalysis of the reaction: 2 acetyl-CoA = CoA + acetoacetyl-CoA.
Identifier: GO:0003985
Parent terms: is a acetyl-CoA C-acyltransferase activity; is a C-acetyltransferase activity
